GO term: cellular response to steroid hormone stimulus
Species: Macaca mulatta
Database: Gene Ontology annotations
Description: Any process that results in a change in state or activity of a cell (in terms of movement, secretion, enzyme production, gene expression, etc.) as a result of a steroid hormone stimulus.
Identifier: GO:0071383
Parent terms: is a cellular response to hormone stimulus; is a response to steroid hormone; is a cellular response to lipid
Child terms with annotated genes: steroid hormone receptor signaling pathway (49); cellular response to corticosteroid stimulus (20); cellular response to progesterone stimulus (1)
Aspect: biological process
Evidence codes: IEA electronic annotation; ISS sequence or structural similarity

Genes annotated directly (1):
- NKX3-1 (NK3 homeobox 1): involved in, IEA; ISS

Genes annotated directly: involved in, IEA (9):
TFPI, AR, NR3C1, ATP1A1, URI1, ADTRP, ATP1A2, ATP1A4, MED1

Further genes annotated to more specific terms (64):
RXRB GSK3B NR2E3 RXRA SSTR4 UBR5 PHB1 UBE3A ZFP36L2 ANXA1 DDX17 ZFP36 ESR2 RXRG TRIP4 OR51E2 CALCOCO1 CCDC62 ABHD2 SSTR2 PCK2 ESRRB NEUROD1 ESRRA PCK1
HNRNPU CASP9 LOC711440 AKR1C1 ZDHHC7 C1H1orf116 SRC SSTR5 DDX5 KDM3A PAQR8 PGR POU4F2 PAQR7 SAFB WBP2 RWDD1 PARK7 ESRRG VPS54 PPARD TFAP4 NEDD4 PPARGC1B ZMIZ1
PPARA KDM4C NCOA1 KLF9 CST11 PADI2 ZFP36L1 RHOXF1 LOC722315 TMF1 GPER1 REST ESR1 NR3C2
